Organism: Mus musculus
Source: Mouse Genome Informatics, Mammalian Phenotype annotations of single-gene genotypes

Genes whose perturbation gives this phenotype (2):
- Gata3 (GATA binding protein 3): Gata3<tm1Gsv>/Gata3<tm1Gsv> PMID:34383890
- Zic3 (zinc finger protein of the cerebellum 3): Zic3<tm1Jwb>/Zic3<tm1Jwb> PMID:17127413; Zic3<tm1Jwb>/Y PMID:17127413

Phenotype: hemifacial hypoplasia
unilateral decrease in the number of normal cells in normal arrangement in the facial tissues, including muscles and bones, typically resulting in decreased size of one side of the face
Identifier: MP:0030100
Synonyms: hypoplasia of half of the face; hypoplasia of one side of the face
Parent terms: is a face hypoplasia; is a facial asymmetry
